Organism: Homo sapiens
Source: Enrichr library miRTarBase 2017
Set type: experimentally supported targets of a microRNA
Resource: http://mirtarbase.mbc.nctu.edu.tw/

Genes (17):
- ARHGDIA (Rho GDP dissociation inhibitor alpha)
- ATG14 (autophagy related 14)
- BAZ2A (bromodomain adjacent to zinc finger domain 2A)
- DENND4B (DENN domain containing 4B)
- DHX15 (DEAH-box helicase 15)
- GPT2 (glutamic--pyruvic transaminase 2)
- HOXA10 (homeobox A10)
- LMAN2 (lectin, mannose binding 2)
- LPCAT1 (lysophosphatidylcholine acyltransferase 1)
- MBNL3 (muscleblind like splicing regulator 3)
- NF2 (NF2, moesin-ezrin-radixin like (MERLIN) tumor suppressor)
- PCYOX1 (prenylcysteine oxidase 1)
- PSAPL1 (prosaposin like 1)
- RRS1 (regulator of ribosome synthesis 1)
- SSU72 (SSU72 homolog, RNA polymerase II CTD phosphatase)
- SYNRG (synergin gamma)
- TIMM8A (translocase of inner mitochondrial membrane 8A)

Gene set: hsa-miR-4783-3p
